Organism: Saccharomyces cerevisiae S288C
Source: Gene Ontology annotations
Aspect: biological process
Evidence codes: IDA direct assay

Genes annotated directly (1):
- RSM22 (tRNA methyltransferase RSM22): involved in, IDA PMID:36482135; IDA PMID:38199006

GO term: mitochondrial small ribosomal subunit assembly
The aggregation, arrangement and bonding together of a set of components to form a mitochondrial small ribosomal subunit.
Identifier: GO:0180026
Parent terms: is a ribosomal small subunit assembly; part of mitochondrial ribosome assembly
